# RNA capping

Organism: Homo sapiens
Source: Harmonizome dataset GO Biological Process Annotations 2023
Set type: biological process
Association: gene-biological process associations from curated gene annotations
Measurement: association by literature curation

The sequence of enzymatic reactions by which a cap structure is added to the 5' end of a nascent RNA polymerase II transcript. All RNA polymerase II transcripts receive a 7-methyl-G cap. Then for (at least) small nuclear RNAs (snRNAs) and small nucleolar RNAs (snoRNAs), the7-methyl-G cap is hypermethylated to become a 2,2,7-trimethylguanosine (TMG) cap. (Gene Ontology, GO_0036260)

Genes (8):
SNRPB, SNRPD1, SNRPD2, SNRPD3, SNRPE, SNRPF, SNRPG, TGS1

Link: http://amigo.geneontology.org/amigo/term/GO_0036260
